Organism: Homo sapiens
Source: Probes & Drugs

Targets (9):
- KDM5B (lysine demethylase 5B): biochemical pActivity 6.84
- KDM3A (lysine demethylase 3A): biochemical pActivity 5.52
- KDM5A (lysine demethylase 5A): biochemical pActivity 6.52
- KDM5D (lysine demethylase 5D): biochemical pActivity 7.0
- KDM4C (lysine demethylase 4C): biochemical pActivity 6.31
- KDM5C (lysine demethylase 5C): biochemical pActivity 6.24
- KDM6B (lysine demethylase 6B): biochemical pActivity 5.0
- KDM2A (lysine demethylase 2A): biochemical pActivity 4.7
- KDM4A (lysine demethylase 4A): biochemical pActivity 5.0

Compound: KDM5-C70
